# 9-cis-retinoic acid metabolic process

Organism: Rattus norvegicus
Source: Gene Ontology annotations
Aspect: biological process
Evidence codes: IDA direct assay

The chemical reactions and pathways involving 9-cis-retinoic acid, a metabolically active vitamin A derivative.

Genes annotated directly (1):
- Aldh1a1 (aldehyde dehydrogenase 1 family, member A1): involved in, IDA PMID:17167544

Further genes annotated to more specific terms (6):
Aldh8a1, Aldh1a2, Aldh1a3, Cyp1a1, Aldh1a7, Dhrs9

Identifier: GO:0042905
Synonyms: 9-cis-retinoic acid metabolism
Parent terms: is a retinoic acid metabolic process
Child terms with annotated genes: 9-cis-retinoic acid biosynthetic process (7)
